Organism: Homo sapiens
Source: ChEA3 tissue library, retina
Content: genes co-expressed with the factor in samples of this tissue

Co-expressed genes (300):
ZIC2, DACH1, C14orf39, TRIM71, TMTC4, TRIM24, MAPK8, HNRNPDL, DMTF1, LGR5, CLEC4F, SESTD1, PLEKHG1, TMEM169, TOX, SENP7, FNBP1L, ZNF117, GOLGA6L9, WDR48, ZIC3, STOX2, UBXN7, RNF38, ARGLU1,
MAP3K7, PTPRO, SORCS1, SOX2, ZNF84, ELOCP21, CCNA1, KIAA0408, TFDP2, KMT5B, TIA1, WDR19, PDE7A, CCDC14, H3-3A, PAX6, ZNF22, TRIM45, SIRT1, KLF12, ANKRD10, NAALAD2, ADGRL2, BCL7A, NWD2,
NSD3, C2CD5, CCNT2, TSTD2, PLEKHA8, SPIN1, PNISR, HNRNPH1, CCDC112, RP11-616K6.1, PURG, CCDC34, HEY1, HNRNPA3, MSANTD3-TMEFF1, PTMA, FZD5, ZBTB39, SF3B1, SLC25A36, SFPQ, RBM8A, DTX4, MARCHF6, ENKUR,
MEIS1, JAKMIP2, FOXN4, NREP, TTC14, CRACD, CNOT6, ZSCAN9, VASH2, ZC2HC1A, PGAP1, MEX3A, NR2C1, CLK1, TEX21P, HECTD2, MLLT10, FGFBP3, SLITRK5, NAA16, PLXNC1, NASP, E2F5, KLHL7, ZFP62,
SMARCAD1, FAM76B, NEK3, CCDC39, OGA, CREB1, EPC2, RSRC2, CEP41, FOXI3, SNAPC3, CGGBP1, GTF2I, PTPRD, SLC7A3, GTF2IP4, HNRNPK, XPR1, ING3, MTF2, TMTC2, CREBZF, KIF5C, RP3-403A15.5, TRAPPC13P1,
TNKS, LZTFL1, GPM6A, PRPF39, SLC4A8, ADAMTS18, ARHGEF26, SALL4P7, ANAPC4, RAB2B, CUX2, TEKT1, PAN3, RIMKLB, AGPAT4, NKTR, CD200, WSB1, MBTD1, RNF144A, MATR3, RNF175, TEX26, KIDINS220, RBPJ,
C2orf68, RNPC3, LRRN3, SCN3A, KCNMB4, BHLHE22, CDC7, TRA2A, PHTF1, ATP6V1B1, UBTD2, SUPT20H, PTF1A, SRSF11, CNR1, GRIA2, EZH2, GSK3B, ZBTB26, TEKT2, TMEM218, SREK1, ZNF251, ATOH7, SRSF10,
GTF2IP1, LDLRAD3, SMARCA5, UBXN2B, KLHL23, NHLRC3, YPEL1, PCDHB15, DLL1, YTHDC1, MYO16, DCP1A, ERV3-1, CCT6A3P, C9orf72, CXCR4, FAM117B, FUBP1, CASD1, KLHL14, RP11-248C1.3, ZNF300, ARK2C, USPL1, ZNF738,
PHF10, MTERF2, RAD21, GABPB1, GREB1, DCTN4, TCAF1, HNRNPA1, ZDHHC17, POGZ, HNRNPH3, PCGF3, FZD3, SCUBE3, CHD4, DPY19L2, ZNF711, TRMT13, FAM13B, EFS, PBRM1, ZBTB10, ZNF608, SULT1C4, SLF1,
AC069257.6, HP1BP3, WASF1, MYEF2, RP11-213G2.5, CXXC4, VANGL2, U2SURP, DYNC1I2, EPC1, SPAST, RFX3, FNBP4, AIF1L, ZBED5, IFT80, TOP2B, ZFTA, CTC-278L1.1, PLEKHA1, DCLK1, REV1, ZKSCAN1, UHRF2, STMN1,
HNRNPR, SOS2, MARCKS, SSBP2, HMGB1, CAMK4, RP11-141C7.3, RBBP4, IRS4, SOX11, EPM2AIP1, EFCAB7, SEMA6A, RIMS3, DACH2, ONECUT2, CDH20, WDR27, PHC1, RRN3P1, RUFY2, KDM3A, SH2D7, ZNF662, ARHGAP21,
NR2E1, MACROH2A2, SLC25A27, RBM17, LRRCC1, LMNB1, NUDT11, PPIEL, NPY5R, CEP290, EIF4G2, SVBP, REM2, ZSWIM5, NOVA2, KCTD16, ZNF195, BCHE, MASP2, BEND7, ZMAT1, SCML2P2, UBR5, TMEM121B, LHX9

Transcription factor: ZIC5 (Zic family zinc finger 5)
